Organism: Drosophila melanogaster
Source: Gene Ontology annotations
Aspect: cellular component
Evidence codes: IBA biological aspect of ancestor; IEA electronic annotation; ISS sequence or structural similarity; NAS non-traceable author statement

Genes annotated directly (3):
- GatA: part of, NAS PMID:26761199; IEA; ISS; IBA
- GatB: part of, ISS; IBA; IEA
- GatC: part of, ISS; IBA; IEA; ISS PMID:26761199

GO term: glutamyl-tRNA(Gln) amidotransferase complex
A protein complex that possesses glutamyl-tRNA(Gln) amidotransferase activity, and therefore creates Gln-tRNA by amidating Glu-tRNA; usually composed of 3 subunits: A, B, and C. Note that the C subunit may not be required in all organisms.
Identifier: GO:0030956
Parent terms: is a intracellular protein-containing complex; is a catalytic complex
